GO term: regulation of nucleotide-binding domain, leucine rich repeat containing receptor signaling pathway
Species: Bos taurus
Database: Gene Ontology annotations
Description: Any process that modulates the frequency, rate, or extent of a nucleotide-binding domain, leucine rich repeat containing receptor signaling pathway (NLR) pathway.
Identifier: GO:0070424
Parent terms: is a regulation of cytoplasmic pattern recognition receptor signaling pathway
Regulates: regulates nucleotide-binding domain, leucine rich repeat containing receptor signaling pathway
Child terms with annotated genes: negative regulation of nucleotide-binding domain, leucine rich repeat containing receptor signaling pathway (3); positive regulation of nucleotide-binding domain, leucine rich repeat containing receptor signaling pathway (4); regulation of nucleotide-binding oligomerization domain containing 1 signaling pathway (3); regulation of nucleotide-binding oligomerization domain containing 2 signaling pathway (6)
Aspect: biological process
Evidence codes: IEA electronic annotation; ISS sequence or structural similarity

Genes annotated directly (1):
- SLC15A4 (solute carrier family 15 member 4): involved in, ISS; IEA

Further genes annotated to more specific terms (6):
PTPN22, SLC15A3, SLC46A2, TNFAIP3, ERBIN, NAGK
